Disease: Idiopathic Generalized Epilepsy 16
Species: Homo sapiens
Database: Rat Genome Database disease ontology annotations
Identifier: DOID:9004958
Synonyms: EIG16; idiopathic generalized epilepsy, susceptibility to, 16
Parent terms: is a Idiopathic Generalized Epilepsy
Evidence codes: IAGP association of genotype and phenotype

Genes annotated directly (1):
- KCNMA1 (potassium calcium-activated channel subfamily M alpha 1): IAGP from ClinVar; IAGP from OMIM; IAGP from ClinVar PMID:25741868
